SLC15A4 (Homo sapiens): relations recorded in curated interaction databases

SLC15A4 interacts with ADGRL2 (IntAct) [PMID 32433612]; ATP2B2 (IntAct/BioGRID) [PMID 28514442, 33961781]; ATP5PD (IntAct) [PMID 32433612]; ATP5PO (IntAct) [PMID 32433612]; BAG2 (IntAct) [PMID 32433612]; CD70 (IntAct) [PMID 32433612]; CHRNA4 (BioGRID) [PMID 33961781]; CLCN7 (BioGRID) [PMID 35271311]; CLGN (IntAct) [PMID 32433612]; CMTM5 (BioGRID) [PMID 33961781]; DRD2 (IntAct/BioGRID) [PMID 28298427]; ESYT2 (IntAct) [PMID 32433612]; FAM234A (IntAct) [PMID 32433612]; FCER1G (IntAct) [PMID 32433612]; FLVCR1 (IntAct) [PMID 32433612]; GLP1R (BioGRID) [PMID 23864651, 28597972]; GORASP1 (IntAct/BioGRID) [PMID 28514442, 33961781]; GPR21 (IntAct/BioGRID) [PMID 28514442, 33961781]; GPR35 (IntAct/BioGRID) [PMID 28298427]; HAT1 (IntAct) [PMID 32433612]; HSPB1 (IntAct) [PMID 32433612]; HTR3B (BioGRID) [PMID 33961781]; IGSF1 (IntAct) [PMID 32433612]; IRF5 (IntAct) [PMID 32433612]; KIF23 (BioGRID) [PMID 31586073].
SLC15A4 interacts with LGALS1 (IntAct) [PMID 32433612]; LGALS3 (IntAct/BioGRID) [PMID 26186194, 28514442, 32433612, 33961781]; LGALS8 (IntAct) [PMID 32433612]; LGALS9 (IntAct/BioGRID) [PMID 32433612, 33961781]; LRRC55 (BioGRID) [PMID 33961781]; MMP14 (IntAct) [PMID 32433612]; NKAIN1 (BioGRID) [PMID 33961781]; NOD2 (IntAct/DIP) [PMID 24695226]; PGRMC1 (IntAct) [PMID 32433612]; PTGIR (IntAct/BioGRID) [PMID 28514442, 33961781]; RPN1 (IntAct) [PMID 32433612]; RTN3 (IntAct) [PMID 32433612]; RTN4 (IntAct) [PMID 32433612]; S100A8 (IntAct) [PMID 32433612]; SCAMP3 (IntAct) [PMID 32433612]; SCN4A (BioGRID) [PMID 33961781]; SDCBP (IntAct) [PMID 32433612]; SEC61A1 (IntAct) [PMID 32433612]; SIDT2 (BioGRID) [PMID 33961781]; SLC15A3 (IntAct/DIP) [PMID 24695226]; SLC16A3 (IntAct) [PMID 32433612]; SLC1A5 (IntAct) [PMID 32433612]; SLC22A2 (BioGRID) [PMID 33961781]; SLC25A22 (IntAct) [PMID 32433612]; SLC30A2 (BioGRID) [PMID 33961781].
SLC15A4 interacts with SLC39A12 (IntAct/BioGRID) [PMID 28514442, 33961781]; SLC39A14 (IntAct) [PMID 32433612]; SLC3A2 (IntAct) [PMID 32433612]; SLC5A4 (BioGRID) [PMID 33961781]; SURF4 (IntAct) [PMID 32433612]; TASL (IntAct/BioGRID) [PMID 26186194, 28514442, 32433612, 33961781]; TFRC (IntAct) [PMID 32433612]; TNFRSF10B (IntAct/BioGRID) [PMID 26186194, 28514442, 33961781]; TNFRSF10C (BioGRID) [PMID 33961781]; TSPAN15 (BioGRID) [PMID 33961781]; TYROBP (IntAct) [PMID 32433612]; UPK1A (IntAct/BioGRID) [PMID 28514442].